Organism: Rattus norvegicus
Source: miEAA, MNDR precursor

microRNAs (25):
rno-mir-10a rno-mir-1193 rno-mir-125b-1 rno-mir-139 rno-mir-141 rno-mir-153 rno-mir-181c rno-mir-186 rno-mir-200a rno-mir-200b rno-mir-204 rno-mir-210 rno-mir-23a rno-mir-31a rno-mir-33 rno-mir-338 rno-mir-34a rno-mir-3590 rno-mir-375 rno-mir-384 rno-mir-449a rno-mir-490 rno-mir-551b rno-mir-664-2 rno-mir-675

microRNA set: Hypoxia-ischemia brain
